Organism: Rattus norvegicus
Source: Alliance of Genome Resources disease annotations
Evidence codes: IEA electronic annotation

Associated genes (1):
- C1galt1c1 (C1GALT1-specific chaperone 1): implicated via orthology, IEA based on C1GALT1C1 (Hsa)

Disease: Tn polyagglutination syndrome
A hematopoietic system disease that is characterized by red blood cells that agglutinate upon exposure to almost all human sera, but not to autologous serum or the sera of newborns and has material basis in somatic mutation in the C1GALT1C1 gene on chromosome Xq24.
Identifier: DOID:0080520
Synonyms: Galactosyltransferase Deficiency; POLYAGGLUTINABLE ERYTHROCYTE SYNDROME; TN POLYAGGLUTINATION SYNDROME, SOMATIC; TNPS; Tn Syndrome
Parent terms: is a syndrome; is a polyagglutination
